TYKNU-ovary
Homo sapiens, Enrichr library Achilles fitness

Set type: genes whose shRNA knockdown changes the fitness of a cancer cell line more than in other lines
Resource: http://www.broadinstitute.org/achilles

Fitness increased (149):
HTR2B, HHEX, KRT28, PSMD11, CNNM4, POLRMT, SEC23B, TAP2, GJB1, NAA20, CSE1L, MED28, FBN2, OGG1, EIF2B3, HNRNPA1L2, ZNF773, KCMF1, SOX5, TCF20, PLPPR2, CDH3, DUS3L, MUC7, PNPT1,
SUZ12, SLC37A1, MYCBP2, DMRT3, EPHA8, OSTM1, EIF3F, NAA15, CLPB, PUF60, TP73, HAUS1, MAD1L1, FAS, ZFP64, HES4, EIF3I, CCT5, ALAS1, NR3C2, IFNA6, GTF2A1L, KCNIP4, TMEM94, RPS25,
YWHAQ, MED14, NMRAL1, PDHA2, LGI1, ETV6, RUVBL1, PSMD8, ZNF672, COMT, GCLC, ABCC3, NDUFB10, ZRANB1, PSMD7, MECP2, ZBTB22, DLG2, RNF138, CIB3, RAB19, KLRC2, GUCY1A2, KRR1, GCLM,
ENC1, PCSK4, CBS, EIF3E, ARPIN-AP3S2, RPP40, CST11, ZNF141, POLDIP3, NCBP2, ZZEF1, PCDHA2, ITPR3, SFPQ, GTF3C4, STON1-GTF2A1L, MXRA5, TSHZ2, NUP93, PLXNB2, PSMC4, OR51V1, GMPR, LPAR4, ENTPD2,
SRP19, PDLIM5, DARS1, RNF7, ECEL1, SFXN2, ARHGAP24, ACO2, LIPE, HRH2, ERCC6, RBM26, RPA3, MOCS2, OR3A2, SLC2A3, RPA2, CDH20, RBM17, RGS19, ZNF568, PCDH15, SNRPB, ZMYND11, MUSK,
MED1, NACA2, SEC13, APPBP2, TRPV3, ZNF420, RNASE8, SNHG29, ACTL6A, RANBP1, BAZ1B, ARCN1, POLR2E, TBC1D9B, ELP4, IFT57, SSRP1, TXNL4A, APOA5, LGR6, MLKL, EIF2S2, TMED2, KRT19

Fitness decreased (86):
- ACAA1 (acetyl-CoA acyltransferase 1)
- ADH1B (alcohol dehydrogenase 1B (class I), beta polypeptide)
- AGAP6 (ArfGAP with GTPase domain, ankyrin repeat and PH domain 6)
- AK2 (adenylate kinase 2)
- ALDH1B1 (aldehyde dehydrogenase 1 family member B1)
- AMDHD2 (amidohydrolase domain containing 2)
- APLP1 (amyloid beta precursor like protein 1)
- ARHGEF1 (Rho guanine nucleotide exchange factor 1)
- ATN1 (atrophin 1)
- BAZ2B (bromodomain adjacent to zinc finger domain 2B)
- BCL2L2 (BCL2 like 2)
- BMP6 (bone morphogenetic protein 6)
- CAND1 (cullin associated and neddylation dissociated 1)
- CDKL3 (cyclin dependent kinase like 3)
- CIB4 (calcium and integrin binding family member 4)
- CRELD1 (CRELD disulfide isomerase 1)
- CTSC (cathepsin C)
- CTU1 (cytosolic thiouridylase subunit 1)
- CYB561 (cytochrome b561)
- CYB5A (cytochrome b5 type A)
- CYP2R1 (cytochrome P450 family 2 subfamily R member 1)
- DDOST (dolichyl-diphosphooligosaccharide--protein glycosyltransferase non-catalytic subunit)
- DELEC1 (deleted in esophageal cancer 1)
- DNM1L (dynamin 1L)
- EDA (ectodysplasin A)
- EDAR (ectodysplasin A receptor)
- EEF1A1 (eukaryotic translation elongation factor 1 alpha 1)
- ENSA (endosulfine alpha)
- FIP1L1 (factor interacting with PAPOLA and CPSF1)
- FOXO3 (forkhead box O3)
- FOXO3B (forkhead box O3B)
- GIT2 (GIT ArfGAP 2)
- GNA13 (G protein subunit alpha 13)
- GPR143 (G protein-coupled receptor 143)
- GPS1 (G protein pathway suppressor 1)
- GTPBP3 (GTP binding protein 3, mitochondrial)
- GZMH (granzyme H)
- HLA-DQB2 (major histocompatibility complex, class II, DQ beta 2)
- HMOX2 (heme oxygenase 2)
- HOXA4 (homeobox A4)
- HSDL2 (hydroxysteroid dehydrogenase like 2)
- IFT54 (intraflagellar transport 54)
- IGF2BP1 (insulin like growth factor 2 mRNA binding protein 1)
- KMT2A (lysine methyltransferase 2A)
- LIG3 (DNA ligase 3)
- LSM1 (LSM1 homolog, mRNA degradation associated)
- MAPK1 (mitogen-activated protein kinase 1)
- METTL4 (methyltransferase 4, N6-adenosine)
- MORC3 (MORC family CW-type zinc finger 3)
- NCAN (neurocan)
- NLRP3 (NLR family pyrin domain containing 3)
- NRAS (NRAS proto-oncogene, GTPase)
- PHF1 (PHD finger protein 1)
- PIK3R1 (phosphoinositide-3-kinase regulatory subunit 1)
- PIP5KL1 (phosphatidylinositol-4-phosphate 5-kinase like 1)
- PLK4 (polo like kinase 4)
- PLPP1 (phospholipid phosphatase 1)
- POFUT1 (protein O-fucosyltransferase 1)
- POP7 (POP7 ribonuclease P/MRP subunit)
- PPP1R3F (protein phosphatase 1 regulatory subunit 3F)
- PPP2R3A (protein phosphatase 2 regulatory subunit B''alpha)
- PRKAR2A (protein kinase cAMP-dependent type II regulatory subunit alpha)
- PRPF3 (pre-mRNA processing factor 3)
- PRSS35 (serine protease 35)
- PSMB1 (proteasome 20S subunit beta 1)
- RAB5B (RAB5B, member RAS oncogene family)
- RETSAT (retinol saturase)
- RHOT2 (ras homolog family member T2)
- RNF168 (ring finger protein 168)
- SLC13A3 (solute carrier family 13 member 3)
- SLC18B1 (solute carrier family 18 member B1)
- SLCO4A1 (solute carrier organic anion transporter family member 4A1)
- SP3 (Sp3 transcription factor)
- SRSF2 (serine and arginine rich splicing factor 2)
- TAF4 (TATA-box binding protein associated factor 4)
- TAS2R50 (taste 2 receptor member 50)
- TBP (TATA-box binding protein)
- TCF3 (transcription factor 3)
- TOM1 (target of myb1 membrane trafficking protein)
- TSC22D4 (TSC22 domain family member 4)
- USP34 (ubiquitin specific peptidase 34)
- USP40 (ubiquitin specific peptidase 40)
- UVRAG (UV radiation resistance associated)
- ZNF362 (zinc finger protein 362)
- ZNF497 (zinc finger protein 497)
- ZNF79 (zinc finger protein 79)
